positive regulation of macrophage differentiation (GO:0045651)
Homo sapiens, miEAA, GO Annotations mature

microRNAs (1):
- hsa-miR-145-3p
